GO term: regulation of intracellular lipid transport
Species: Schizosaccharomyces pombe
Database: Gene Ontology annotations
Description: Any process that modulates the frequency, rate or extent of the directed movement of lipids within cells.
Identifier: GO:0032377
Parent terms: is a regulation of lipid transport; is a regulation of intracellular transport
Regulates: regulates intracellular lipid transport
Aspect: biological process
Evidence codes: IBA biological aspect of ancestor

Genes annotated directly (1):
- ema19 (protein ema19): involved in, IBA
